Organism: Arabidopsis thaliana
Source: AGRIS AtRegNet (part 1 of 3)

DAP-seq targets, PMID 27203113 (7381):
AT1G65050, AT3G21210, AT4G16165, AT5G33415, AT1G21590, AT2G24530, AT4G23680, AT4G29750, AT5G28300, AT5G12060, CSY3, AT5G38195, GH9B1, AT1G26370, TPP, AT5G05350, AT4G25090, AT3G62097, AT5G20885, EMB2763, CYP86C1, 3xHMG-box1, AT2G04625, AT1G76450, AT5G07315,
AT3G19950, SPPL3, AT1G23149, MCT1, MLP329, AT3G52905, NF-YA1, AT4G34560, UGT84A4, AT4G26210, GAUT15, AT2G17705, AT4G29090, AT5G54095, GBF6, AT5G08139, RABA5d, AT5G28262, AT3G61700, AT2G37700, AT4G32342, TET3, WOX1, AT5G01170, ATATH8,
AGP25, BGL2, AT3G13061, DUF9, LCR4, AT3G27950, AT5G42765, AT3G19360, AT1G09195, LACS2, AT5G05140, LBD9, P5CS2, AT1G68280, AT1G08240, AT1G30190, AT5G16700, AT2G01480, AT4G37380, HB17, AT4G13040, PME38, AT5G57340, NRT1.1, AT2G36360,
AT2G14247, AT1G29715, CRT3, CYP707A1, AT5G25415, CALS5, AT3G02700, AT5G25451, ETC1, AT2G36810, AT2G03430, AT4G37510, AT1G35770, AT3G13280, GAE3, NUDX25, BRL2, AT4G16610, ADH1, ARC5, AT5G18610, AT1G68862, AT2G39360, MSR2, EMF1,
FLR1, AT1G30940, MIR156e, AT3G05230, AT4G28940, AT2G25780, AT2G42220, AT1G53290, AT1G79390, AT2G16340, AT3G59620, ATMDAR2, AT3G17675, AT1G43777, AT1G22065, ATAF1, AT5G64190, AT5G17960, AT4G20030, AT5G62370, HB33, AT3G13780, AT1G29000, HKT1, ATR1,
AT4G13442, AT4G32924, AT3G51750, AT4G02920, WOX8, FMO GS-OX4, AT4G17520, ATCSLA09, SAM1, AT3G52530, AT1G78720, AT1G23330, AT5G38750, AT4G28340, AT4G36000, AT1G56423, AT1G73400, AT4G29030, AT2G43141, AT3G13432, AT1G02080, FAF1, AT4G09950, AT1G62270, ACS9,
AT3G55640, GSTF3, XTH24, MPK15, WRKY18, scpl35, AT5G52530, LBD40, MGD2, AT1G52210, MC9, AT5G59660, AT5G36900, CLE10, AT1G72880, XTH30, AT5G56975, AT2G28370, AT3G05980, MMZ3, AT4G21192, AT1G50780, AT1G21150, AT5G26190, PLT1,
TH1, SIB1, AT1G64020, HB-3, AT1G15470, AT2G44820, ALA1, ISA3, AT5G54148, AT5G48655, XPL1, ACP4, AT2G11870, CSLB01, AT3G26890, AT1G61890, AT2G44920, RLK902, AT1G44890, AT1G51850, JAZ5, AT3G21570, SDR2, AT5G28930, AT3G30183,
AT4G07990, AT1G58120, HEB1, AT1G26911, PMAT2, AT4G30072, AT1G59880, ALC, ABCG29, NET1A, MLO10, AT5G18310, Tic22-IV, RBL12, AT3G44955, AT1G53610, UGD1, EXO70H1, AT1G14190, AT5G06520, AT1G30140, FRS3, AT1G21480, PUP1, AT5G47306,
PUB22, CIPK16, TPPF, LAX3, AT1G66710, AT2G13750, VAMP714, AT4G03376, AT2G30620, AT2G39400, CSR1, AT2G07880, AT1G66800, AT2G40130, AT5G28928, ZFP1, AT1G74240, SIP4, AT5G58412, AT1G72460, AT1G05290, AT5G55290, AT2G16490, AT2G34210, AT5G20060,
MAPKKK15, AT1G58420, IRX9-L, AT2G15670, MYB66, AT5G10040, AT1G20823, MCM2, AT1G55680, MAKR1, GSTU4, TDT, tny, RING1A, AT2G36980, AT2G47560, AT2G20060, TPS04, C4H, AT1G53770, AT1G64618, AT4G03700, AT3G26490, AT1G52600, AT1G28304,
SRF6, UBC30, AT3G16020, MIR167a, AT5G43460, AT4G12870, AT4G37180, AT4G26255, MYB108, AT1G65920, BHLH100, PATL2, AT5G28469, AT5G65480, AT5G60320, AT1G34250, GAD4, AT1G49060, AT3G17110, AT2G36835, AT4G38670, AT5G01712, TPPI, ETT, RPI2,
AT3G62260, NF-YA4, AT4G18490, GH3.17, AT3G49310, AT1G70160, TIP2, AT4G36960, PID2, PAC1, AT4G17670, AT1G62421, AT4G04614, AT3G29740, AT4G11100, AT4G32750, SP1L5, TPR2, AT5G22555, XBAT31, AT4G27190, AT4G37690, AT3G22220, AT2G30310, AT3G55960,
AT1G58050, AT1G48950, ERF11, TBL3, scpl39, INO80, SIM, CYP88A3, GUN1, FBH3, AT3G53820, TLP2, GRXS13, AT5G49138, XTH12, AT5G66770, EML3, AT4G02090, AUG5, AT1G04320, TCTP, AT3G03440, AT2G30760, VND7, RBL2,
SIEL, PAB8, AT4G14840, AGL48, AIP3, AT1G42450, MIZ1, AT1G17200, GRF5, ATXR6, BON3, GAPC1, PCME, CYP716A2, GDI2, AT1G48340, AT3G28295, AT5G27095, AT3G22920, TAAC, IBH1, WOL, AT1G43860, AT5G37560, AT2G20720,
CYCP1;1, AT2G19803, AT4G39130, ALPHA-VPE, AT3G55240, AT4G30400, SKS6, MIR165a, AMT2, AT1G50954, PSBQ-2, AT2G38905, AT4G39925, ARF17, AT5G24070, PUB25, AT5G06270, AT3G55520, AT5G52490, PIL5, AT3G46350, MIF2, AT5G35680, AT2G18340, AT1G42960,
GLCAK, UGT84A1, AT2G41890, AT5G57000, TMT2, AtIPCS2, AT3G44326, SOL1, AT1G60200, AT3G14560, PRR5, STP11, ARCK1, BOP2, AT5G25305, AT2G44850, AT1G32930, AT3G14410, AT1G47565, AT5G59360, AT5G06165, AT1G13635, AT4G22380, ASL15, CYP705A17P,
AT4G14650, AT5G27010, ASPGB1, AT1G12660, SCRL15, PHYA, AT2G15318, p24delta5, AT3G25660, AT2G01600, MLP-300B, AT1G34520, AT4G23205, AT4G40000, AGO3, AT3G13437, AT1G32030, AT4G19400, ARF6, AT1G72690, ARI7, GRF4, AT4G36370, CYCH;1, AT5G10420,
AT1G20270, AT1G73980, AT2G36170, AT4G16460, RSL4, AT5G46430, AXS2, AT5G59490, AT1G61930, ACR10, AT5G59100, HB-12, LAS1, AT5G64220, AT1G53625, AT1G24310, AT3G13350, AT3G46911, PPC3, AT1G11410, AT5G43830, DJ1F, AT5G65040, AT2G25130, EC1.1,
AT1G10260, TT7, EMB1467, AT5G46580, AT1G16950, AO1, AT4G21323, AMT1;2, LCR15, CAB2, XSP1, AT3G54740, AT1G52470, GOS12, AT2G02830, OCT4, AT2G25790, AT1G34750, AT5G01260, AT5G27370, STI, AT4G07800, LBD11, BAP1, RIP2,
HR1, ZFP3, ABO3, UGT75B1, AT1G27900, CRK3, AT2G11880, AT1G11090, CYP90D1, LSU1, AT4G21880, AT3G22540, PTI1-4, AT5G35960, AT2G30090, AT2G48090, AT3G60560, MEE26, AT1G80880, AT4G17790, AT4G09690, ORP4A, AT3G36659, AT3G44610, AT5G46105,
AT5G46960, AT3G22945, EMB1444, CHLI1, AT5G49750, HDG9, UBP10, AT3G13594, AT3G24460, AT3G62190, ATG2, AT4G16670, AT5G17073, AT3G57810, AT3G59570, PGAZAT, AT2G19530, AT5G38810, AT3G19895, AT1G14590, AT3G05415, AT3G45680, AT2G18162, MAA3, AT1G16020,
AT5G07430, IAA14, AT5G11080, AT4G32820, PAP2, AT4G25400, ULT1, AT3G20975, VAB3, AT3G48220, AT2G07300, AT1G33709, AT5G17700, AT3G27884, AT3G28155, MDP40, EMB3003, MIR776, AT3G21010, AT4G18820, EDS16, AT1G63055, BPEp, AT3G24120, ZFP8,
AT2G38365, AT3G19790, AT1G47410, AT1G11360, AT2G41820, AT5G40920, AT2G22750, AT2G12660, AT1G08340, AT5G03810, TGA9, AT3G06760, AT4G17850, MAG2, AT2G41670, AT1G54120, AT5G26730, AT2G16710, AT5G38020, AT2G46100, AT1G71950, AT4G24780, AT1G44835, CHX15, AT3G14920,
AT4G10470, LCR58, VIK, AT4G29650, AT3G20450, AT3G19680, BLH1, EMB3131, AT1G08125, AT4G34400, AT2G02148, AT2G37440, TOPP7, AT5G23380, AT3G20160, AT3G04860, AT5G37550, MIR165b, GGPS4, AT1G48780, TCP17, MLO7, AT5G09876, AT2G27670, AT2G27950,
AT3G06690, emb1507, AT3G59040, CYP716A1, AT3G60080, BZIP25, AT5G63180, UBC29, AT4G33150, MES13, AT4G16470, MMP, OBF5, GRF13, AT1G10490, AT5G48790, AT5G39570, AT5G16430, OCP3, AT3G59330, AT3G29075, AT1G17400, AT3G25080, AT5G39533, BIL4,
AT5G60930, AT5G49870, AT5G03880, AT3G52120, ROPGAP3, CLC2, RAD23A, AT2G27385, AT5G44850, AT5G50020, AT1G76880, LHT7, RVE2, AKN2, RALFL10, PDLP6, AT1G30945, AT1G65720, LpxB, AT5G03500, AT3G18870, AT3G27410, AT2G43590, RABE1e, AT4G17840,
AT2G01300, MIR399a, AT5G15140, AT1G67800, AT5G10278, PAD3, TNO1, SWEET11, AT1G22660, AT1G14710, AZG1, AT1G22910, AT5G65650, AT5G22560, AT5G42640, IPT5, OFP10, SULTR4;1, WRKY21, CRK23, AT4G01455, AT5G13560, AT4G06744, RPP27, AT1G03890,
PERK11, CEP2, AT5G58100, PRP39, AT3G59250, TASIR-ARF, AT4G00530, AT4G11810, AT5MAT, VAL3, NAI2, AT1G63790, FBR12, AT1G63110, AT1G51040, AT2G17525, BAM1, UMAMIT12, AT1G75388, CHIA, HAI3, AT2G27790, EXPA20, AT1G67050, FBS2,
GRL, AT1G38140, AT1G22440, AT2G04700, AT4G30350, AT4G23500, XLG1, AT4G01516, AT2G28053, AT5G35495, AT2G24761, PRF5, NAC004, AT1G36520, AT4G29640, AT5G03050, AT5G55860, AT1G66760, MIR393b, AT2G43880, AT2G21340, AT1G10750, AT1G07615, PIRL5, AT1G47920,
AT4G09100, TES, AT3G11960, NST1, AT1G68360, RAC6, NIP5;1, UCH2, AT4G28890, AT1G34050, AT2G06950, MAKR5, AT1G17860, MIR391, AT2G47050, AT1G64355, AT3G52527, AT2G14843, AT1G56050, IAA6, AT1G76240, ROC7, CYP707A4, AT5G18130, SBT5.4,
AT4G27435, AT3G04270, GEM, AT1G19840, AT3G18930, AT3G10820, ESK1, AT5G25030, IDL4, GTB1, AT4G27840, AT1G29090, AT2G22230, LAX2, TLP1, cwINV4, AT5G44820, AT5G56850, AT4G07330, LCB2, GLU1, BIN2, AT4G23730, AT4G32860, AT3G27240,
AT1G11670, AT4G01535, bHLH11, HEMA3, HK5, LCR72, RCD1, HMG1, CB5-C, AT5G11240, AT3G42922, AT1G52700, AT1G70870, AT1G14315, TPS11, AT4G05060, AT3G56891, AT4G21216, AT2G22100, AT4G19800, KCS21, AT5G55855, PKT4, AT2G43120, AT2G33350,
AOP2, AT3G06665, ABCE1, AUX1, AT4G31350, AT2G19540, LRL1, VIIIA, AT1G73570, SOT7, AT5G19190, GSTU19, AT1G77730, ATL15, CSD2, HAT14, AT1G19600, RANBP1, TAF11, IMPA-2, AT5G38910, PHR1, ZFP2, TRM11, emb2411,
AT2G03260, AT4G13620, AT2G39640, AT5G26320, CNGC10, AT3G28321, MIR399e, AT3G55290, MIR778, AT1G25550, AT3G25590, AT1G08270, AT4G18850, EMB3012, AT1G21930, AT2G27260, PIN3, MSRA5, AT2G27430, AT5G67020, AT1G01840, PIP3, ZDS, KEA3, EMB1080,
SSR16, AT2G36410, ZPR3, PES2, AT5G44530, LCR36, UMAMIT46, AT3G24680, AT3G30848, PP2-B12, TIFY8, AGP24, NF-YA8, ACA2, AT5G52020, AT2G35380, GH9B15, AT1G53705, AT2G10940, AT3G53250, AT5G16010, AT2G28220, BEE3, RAB6A, AT2G13115,
AT1G35340, AT1G14470, AT5G12980, EBS, AT3G15490, AT1G62975, WVD2, AT3G44757, AT5G44260, AT4G16563, AT3G03590, PGL2, AT2G36815, AT2G18323, AMT1;5, AT3G50790, TET16, BBX30, AT2G16385, scpl46, EMB2777, AT1G22720, FU, AT3G16670, ARV2,
AT5G04800, AT1G77700, CYP94B1, ENOC, FAP2, NAC047, emb2410, AT1G33900, PERK14, AT5G55100, MIR166a, TPR1, BCAT4, AT1G50890, AT5G37360, AT1G70600, AT2G24600, AT5G53487, MT1A, AT2G43261, TBL5, AT5G16550, PAT2, AT5G25840, AT3G45242,
AT5G60060, AT2G22030, AT1G04445, AT5G42635, RR12, AT5G40590, PIL2, UBP17, emb1187, AT2G32580, AT4G19430, EMB1135, ATPXG2, ERF6, CP1, AT4G33565, HB22, AT1G52490, AT4G29930, AT1G14240, ADK1, AT3G47400, AT4G39795, AT2G06860, KCS1,
AT3G49320, PUM11, AT5G17930, AT2G31730, AT3G31990, MPK19, LINC1, AT3G55940, TSD2, AP2, AT4G18335, PDLP7, AT3G49100, REME1, AT5G16730, MLP34, AT5G46170, AT4G22040, AT3G27400, AT3G61826, AT1G72490, HHP4, AT4G29260, AT3G56020, ASN3,
AT4G02230, scpl18, RR5, STP9, AT1G13370, PUB12, AT3G06880, BLH6, AT2G17930, AT1G12570, AT2G01422, AT5G22120, CYP82C2, AT1G04778, AT1G63640, AT4G01671, ZIP2, GAPB, PLL2, AT5G35180, AT4G40011, AT1G27671, AT5G38030, ANT1, AT5G56610,
AT1G64470, Z-ISO, BRD4, AT1G75340, AT2G28920, MSH5, BGLU17, NUDX13, AT1G47485, AT3G42390, AT2G44340, EARLI1, AT1G15010, MYB15, AT4G08160, AT1G52870, AT5G33420, AT2G22960, AT4G01985, AT1G29290, MPK9, AT3G42206, AT1G14040, FIB, AT3G11420,
AT5G48760, AT3G13590, SYTD, KOR2, TCP24, CYP82G1, AT3G20820, AT3G25210, AT5G26673, AT2G44220, AT2G24130, AT1G02710, OPT1, AT2G29010, UBQ12, AT3G55566, EXO70F1, GALS1, AT2G22795, AT2G02700, AT3G48745, UXS6, AT1G08800, AT1G02550, AT1G20240,
AT3G42450, AT5G04460, AT2G18490, CYP5, PYK10, AT5G35860, AT5G33300, AT4G15660, AT5G47390, OEP7, AT4G01170, GA2OX8, PYD1, AT3G47180, AT5G64855, AT1G57580, AT3G46770, GME, CCR1, AT5G55720, AT1G70790, CLE5, AT2G19420, AT2G26200, AT1G20380,
AT2G43255, AT1G24265, AT1G34042, RBOHB, MYB45, AT4G22980, AT1G51840, PHO1, AT2G35290, HAG1, AT5G44680, PAP3, AT1G33080, AT1G75394, AT5G52780, AT5G16610, AT2G14430, AT1G61165, SUVH1, AT5G54850, MAB1, AT3G06778, WSD1, AT1G26940, RGD3,
AT1G70680, LOX5, AT5G06590, WRKY71, AT1G29870, AT2G34315, AT3G58670, AT3G14800, AT3G62060, AT5G45095, AOX1A, AT1G49840, ZF14, AT5G25490, CSLA01, AT2G18830, AT5G61890, AHL19, AT3G22570, AT4G32530, AT1G14890, AT5G28235, RPS14, VPS26B, AT5G21030,
AT1G74490, AGL44, AT3G52500, ARIA, AT1G30240, AT3G58280, AT2G33780, AT4G38060, AT1G04770, LBD10, BIG, AT2G44420, FAF2, AT5G13810, FAO3, AT4G02450, AGL77, AT5G42410, AT4G34320, AT2G26110, AT5G05120, APT4, LRL2, AT5G50000, MGT10,
AT3G45620, PUB39, TUB1, TCP14, VSP1, AT2G04135, AT4G08136, HEXO3, SK11, ABCG43, AMSH1, AT3G61389, AT2G15610, MIR2111a, AT3G52490, IAA1, AT4G08953, SBP3, RBP45B, AT1G27135, AT3G08885, AT2G29310, AT1G18485, AT5G41390, WRKY23,
SR1, FRD3, AT2G28660, AT1G51030, WHY3, TCP5, IDA, PRMT7, AT2G01023, CYP706A1, AT3G05165, AT5G57770, RGTA2, AT2G46320, AT5G38100, AT4G07820, AT1G76980, CUL2, AT5G53592, MKS1, PRPL35, AT3G49350, STM, AT1G45163, AT2G29679,
AT2G25697, OFP9, AT3G45690, AT3G19002, ACBP5, AT3G27831, AT4G28780, AT3G22436, AT1G31710, HDG8, AT2G37130, AT5G13940, AT3G04717, AT1G63040, AT5G43590, SRF5, KAC1, MYB121, MYB30, AT2G41710, GATA4, AT3G59370, LGO, AT3G42400, AT5G62780,
DNMT2, COBL6, AT2G37290, ABCC5, AT1G62863, AT3G44410, AT1G10586, AT4G05585, AT3G18362, AT5G13720, AIRP2, U2AF35B, AT1G48510, ZIGA4, AT5G39890, AT3G54580, AT4G14815, AT1G20950, PSK5, EXPA2, AT3G55570, AT1G07795, AT3G54925, AT3G30852, AT3G10200,
AT1G11170, AT1G61600, AT2G35075, AT5G53650, AT1G73660, AT5G67220, AT5G38710, AT1G23240, AT2G01818, ABCI14, AT3G42316, AT2G02515, RHS6, AT2G48020, MLO9, JAL33, AT4G23000, MYB43, LINC2, AT5G59790, AT3G42714, AT4G16190, AT3G22057, HB24, RIK,
NAC070, SHL1, AT1G24405, AT5G22600, AT5G39220, PIP1;4, AT1G31166, KNATM, PSK1, AtS40-3, AT1G20430, PRXR1, AT1G57830, AT1G35255, AT5G50315, SCO1, PRK1, AT5G60130, AT2G24960, AT4G07475, MEE44, XYL1, AT1G70750, AT2G19160, AT2G01720,
AT1G23000, AT1G19390, APG10, AT4G26600, AT5G16450, AT2G29710, AT3G05741, PLAT1, AT1G21245, AT3G50230, NF-YB7, AT4G11970, RANGAP2, AT1G56630, RAN3, KRP6, NRPB9B, AT5G64130, bZIP3, AT5G67430, GLL22, AT1G01670, VND1, AT2G25737, AT4G20250,
AT4G09040, FYPP3, AT3G08880, AT2G07806, AT4G37850, AT3G17570, QUL1, AT5G23840, AT3G05152, AT4G08240, AT4G08140, BZIP61, TOM5, AT4G27270, AT1G03106, GNA1, AT3G45210, AT2G33960, ERO1, AT1G20550, CSLA14, AT1G24388, AT2G04570, AT3G52360, AT1G52330,
AT3G30847, AT3G47210, SRO1, AT3G43710, ADC2, AT1G30350, AT1G11145, AT1G50750, AT1G61260, AT3G22150, AT5G26622, AT1G24480, AT1G66130, AT1G14686, AT5G51490, EXLA3, AT5G49690, TADA, CAT6, ATCES1, CLE20, AT3G47370, AT4G07795, AT4G17765, AT5G15815,
ERF10, RHD4, AT1G44960, AT1G66220, AT3G20720, LCR38, RHA2A, AT5G64552, AT3G49300, BPM3, AT2G11140, RS2Z32, AT1G63850, AT5G35348, AT2G39240, AT2G36330, AT1G62530, AT3G28280, AT1G34380, AT4G08347, AT1G76070, RGLG3, AT1G55546, AFO, AT4G11985,
AT5G16470, AT2G23300, AT4G29580, AT1G17970, AT1G09640, AT4G26950, AT3G09950, AT1G27540, AT2G23230, SDG29, AT1G80200, AT1G35250, AT5G03495, LSH2, DREB1A, AT3G25597, LBD20, AT3G29634, AT5G50805, AT3G51238, HUA1, SMG7, AT1G75600, AT1G26580, AT5G14920,
AT2G23808, AT3G23605, MAF4, LOG6, UBP6, AT5G58840, AT4G19740, BBX15, MIR405a, SPL11, RCAR3, SHM4, TCH2, AT2G32870, AT3G61270, AT4G30970, AT5G52750, WRKY46, AT1G63810, AT2G02190, AT3G53235, AT5G19440, MYB53, RABC2A, AT4G29440,
AT3G06460, AT5G21100, VPS24.1, PUB8, B120, DOX1, RR18, AT4G37570, TOR, AT5G28605, AT1G05140, AT4G32110, AT5G12043, AT1G31780, AT1G71410, EDA36, AT3G22968, AT1G75295, AT1G14910, MEKK3, BRS1, AT4G11030, MAPKKK13, AT5G20130, AT1G22160,
AT5G53380, FRO5, AT4G09300, NSN1, AT4G14060, CHR38, PTAC17, CLC-B, AT4G09160, AT4G02541, AT1G67328, CYP71B7, PDF2, AT1G33360, AT1G10730, CHX9, AT5G43560, AT1G03830, AT5G24890, AT5G14390, PP2A-1, LCR50, AT4G14900, AT5G44570, AT3G53270,
AT1G71250, XTH4, RGP2, AT2G34740, EMB2765, AT2G28990, AT3G54530, AT5G53486, AT1G34360, AT5G27700, BAS1, AT4G34760, AT1G27000, AT5G52410, NPG1, AT5G51680, PXMT1, AT2G12475, AT2G05812, AT3G45560, AT3G26770, AT3G29240, HDG3, AT2G27229, ABS2,
AT3G32925, AT5G65340, ABCC14, AT1G32160, AT2G42005, AT5G15180, AT3G12410, AT3G10310, AT5G16900, MP, AT4G08800, AT5G66310, XTH10, FD3, CCR2, PE11, AT3G16180, SEC1A, AAP8, AT1G73600, GNC, EXPA1, AT2G45910, AT4G38490, P4H2,
AT2G01990, AT5G59760, AT2G20360, AT3G59610, PFA-DSP1, AT4G25070, AT5G02080, AT4G02660, NCED3, AT2G29360, AT5G20736, MIR166e, AT4G37950, AT5G59690, AT4G39753, MIR869, AT1G35710, AT4G19510, BBX27, AT1G66180, AT2G20440, AT2G25070, AT2G03505, AT3G23633, AOP1,
AT1G18335, AT1G12310, AT5G49100, AT1G62935, SPPL2, AT2G41380, RGXT3, AT2G19130, AT2G40430, QS, GH3.9, AT3G33009, AGL91, AT3G10510, AT1G61900, AT5G44005, TAS3, AT2G31050, AT4G25719, ATX2, RTFL6, NAC1, AT2G40230, AT1G21370, NCED5,
SNRK2.5, NdhL, NHL3, PHT1;1, NIR1, GASA2, AT2G40745, PIP5K2, AT1G21520, AT1G07280, XBCP3, AT4G28025, AT1G62981, AT3G26250, AAPT2, AT5G42840, SPS2F, LCR28, UCNL, U2.3, AT1G12500, AT3G15350, Fes1B, AT1G74680, SEC5B,
CRR4, AT4G26485, AT5G10890, EXO70H5, XRN2, AT3G23530, AT3G25640, B73, AT5G01881, AT5G23155, REV, LARP6a, AT1G21440, MBD6, HSL2, AT1G21330, 4CL1, AT5G67460, INP1, AT1G64560, CAM8, TPX2, AT1G66480, AT3G30300, AT5G21050,
PRP40B, CAM2, ACL5, AT4G04580, CSN5A, ABCG13, CYP71A20, AT2G03690, AT5G37610, AT3G45220, AT2G45700, AT5G42690, AT3G23950, AT1G78400, AT2G13116, AT3G12900, AT5G66940, ATMS1, PAP1, NF-YB1, AT5G57720, CSLG2, AT2G26840, AT2G42360, mtLPD1,
AT2G21905, FBS3, AT1G69170, VPS11, AT5G64710, AT3G60470, ATG13, AT3G47610, AT1G58643, SWEET4, AT2G23840, HB23, AT5G43640, AT3G26460, AT5G06380, AT4G23720, AT2G02570, AT3G27880, AT3G42837, SNI1, AT2G46375, AT1G73940, AT5G37440, AT1G65352, AT3G60680,
ENODL4, ADT1, AT2G36030, AT5G56452, pPLAIIIbeta, AIL6, AT2G39650, AT3G47590, AT5G11490, CYP78A9, FER3, AT1G33860, AT1G06830, AT5G07572, AT3G10330, AT1G30080, AT2G35850, AT4G23895, KTI1, AT1G41860, AT3G14380, AT5G38650, AT1G52140, AT4G21105, TH8,
AT3G05460, AT5G37200, AT2G46670, AT3G53310, AT5G28642, AT4G27360, AT1G77940, AT3G06840, AT5G64120, CBL5, AT2G27590, PnsL1, AT2G42050, LHCB2.1, BSU1, AL1, bZIP58, AT5G03330, AT1G53190, LP1, HSF4, AT3G48030, AT1G50050, AT1G20132, AT4G12405,
PSBW, AT4G34170, AT2G03790, AT2G39980, RALFL8, AT4G09970, AT1G52370, AT4G24630, AT1G07050, AT3G60490, RBP31, AT4G15053, RR23, AT2G13660, AT5G57785, MIR426, CKB2, NAI1, ROPGEF6, AT1G80133, ARV1, CRF3, AT1G30020, NAC019, PRP2,
CRK34, MIR169e, AT1G06070, AT1G34480, AGP40, AT4G35905, LAF1, WDR55, AT2G01840, EMB3120, AT3G59930, AT3G07820, AT5G47480, AT5G26720, MYB115, AT5G59105, AT1G66345, CRF2, AT5G37872, AT5G45580, AT2G02870, AT5G36240, AT4G09930, TOE3, GAUT12,
AT4G12950, SK1, PFA-DSP4, AT3G13898, PLC5, AT4G19720, AT1G63420, PG1, AT1G80320, AT5G59260, AT1G76400, UMAMIT17, AT2G14500, AT2G28060, RALFL34, AT5G28570, AT1G67900, AT3G58400, BMY3, AT5G35344, TPR12, AT2G17723, AT1G67330, AT2G16005, AT5G46710,
CYP71B25, AT5G67350, UBP4, AT1G54740, WOX11, KAB1, AT2G15910, AT4G36520, AT2G25430, AT2G05150, CDC20.2, AT2G07460, OZF2, AT4G06619, emb2076, AT2G42670, AT4G29240, PIRL4, HOL2, AT4G21630, AT1G33925, AT1G24010, AT1G12938, AT2G28400, MNP,
AT2G36370, AT4G02800, AT2G42660, KAT2, AT3G57800, AT2G13363, MIR160c, TLL1, NUDX14, HVA22E, ACA.l, AT2G38240, UGT71C2, AT1G24148, AT5G07860, AT5G13250, AT3G23080, AT1G14940, AT3G28780, AT2G42885, SGP1, AT5G38005, RAV1, AT1G05700, AT5G18140,
AT2G44120, AT5G60580, HAF01, AT5G12323, AT1G60900, SAR1, UGT74F2, AT3G58600, FMA, AT5G27290, AT1G62050, AT2G42930, PSY1R, TOM3, AT2G19825, AT3G05935, scpl28, AT5G38690, BEE1, AT3G02670, AT1G30740, AT4G39420, AT5G15790, AT4G29110, AT2G28710,
AT1G70505, AT5G61445, AT1G76994, CSY5, ABCG40, TRM14, AT3G46810, AT2G03650, PPOX, NEF1, RD20, UMAMIT4, PIP1B, BBX14, AT1G63590, AT5G17150, SCPL45, AT1G20120, F8H, AT4G16770, AT5G57510, AT1G63580, AT5G20450, AT1G27690, AT5G09580,
RR19, TMKL1, AT5G66053, AT2G44600, HVA22J, AT1G11380, LSH3, AT5G63120, AT2G17580, AT4G12130, AT5G39630, AT4G21920, AT1G25570, AT3G25880, AT4G38980, MS1, AT4G28450, RLP14, AT5G48900, AT1G76800, CKL6, AT4G03811, AT1G06540, AT2G13640, AT2G24696,
AT4G34800, MTPB1, AT3G20270, AT1G23300, VOZ1, NAC048, CBL, LTP5, HEC3, GGP1, AT4G11340, UXS4, AT5G22140, RPA70D, AT1G72210, MEE20, CYP78A7, AGP4, AT1G72430, AT2G45340, DWF4, AT3G49051, AT1G22100, JAZ11, EMB1674,
EXPB4, WPP1, AT1G04490, AT2G39950, AT5G44585, LCR71, AT2G26030, CRR1, AT5G04020, AT2G27505, AT2G31370, AT2G11640, AT4G23432, SUMO3, AT3G17020, AT5G33075, AT5G53620, AT4G11745, AT3G18060, DTX35, TPPH, VHA-A3, ATGP4, PCR1, AT5G38490,
AGL95, AT1G55365, AT5G07590, NAC6, STV1, AT1G29640, MIR167d, ACX4, ATSK12, AT1G47578, AT5G42430, AT5G58810, NIP6;1, PLC9, AT4G23540, AT1G20800, AT3G52765, AT1G30090, AT3G58000, AT3G13130, AT4G02160, AT1G62695, AT4G37900, AT4G20730, LRX3,
ENODL18, AT1G75530, AT1G53543, AT1G80120, AT3G43830, AT5G08305, AT3G03000, AT3G17890, AT4G15460, CYP51G1, AT1G43171, AT4G22485, KAN2, AT3G49790, WRKY49, SULTR4;2, LBD16, AT3G09375, EPF2, AT5G53790, SEX1, SOB3, ZEU1, AT4G03000, UPM1,
PRMT6, AT1G80030, AT4G06637, AT4G34290, AT5G08580, IDD16, ACT8, NET1B, LCR27, AT3G25190, GI, AT2G04047, AT3G19430, PDE135, AT1G29250, MUG3, CRK1, MLP28, AT2G30060, AT4G16835, AT3G60647, Y14, RBL, AT4G17690, KDR,
AT1G33090, MAP65-1, FUT6, LpxK, SHN3, CYP76C4, AT1G68670, AT3G17050, ASL5, SEU, AT3G62370, AT4G10800, AT2G03330, GATL5, MIR775, AT3G17998, LAF3, AT3G42980, AT5G12850, HA11, PIN8, MEB2, TBP1, AT1G55260, CDG1,
ESP3, AT5G43211, AT3G29330, AT1G62766, AT4G15390, AT5G31804, AT3G44240, AT5G51590, SULTR2;1, AT5G16590, FRB1, AT5G01650, AT3G62950, AT4G30010, GA1, AT1G60150, MUG1, UXS1, AT5G50170, AT1G10190, AT4G01410, AT1G42430, CYP86A7, ROPGEF12, AT4G03827,
AT3G58060, AT2G47150, AT5G04480, PEPR1, AT1G13720, AT3G07660, ACP1, AT4G19410, LBD25, AT5G46000, AT5G25752, AT1G03640, NUDT4, CESA1, AT1G31720, CESA4, CAB3, AT3G47190, AT1G62370, JASON, AGL8, AT1G35590, OFP6, AT4G22730, AT5G14990,
KUP10, AT1G28760, AT1G55390, AT5G28287, AT5G39240, AT1G70030, AT2G13910, AT3G45275, EFS, AT3G04410, RBK2, AT1G13360, AT1G74780, AT2G26160, AT1G67570, BAK1, SRF8, AT3G46500, TPR4, AT2G19100, AT3G18050, MIR173, AT4G03300, AT5G57700, SCPL32,
BR6OX2, CRN, CM3, AT4G04985, AT5G56840, UMAMIT28, CDC45, AT5G12050, AT3G13140, AT1G12510, AT4G10290, AT1G48100, AT3G46720, AT1G26270, AT1G43666, FPA, BETA-UP, AT1G48120, AT5G02960, FLA3, AT4G35025, FBD1, VAMP712, DWF1, AT4G24760,
LTP4, TT4, AT2G24395, AT4G39955, EMB3113, AT5G54790, AT5G66816, AT2G44660, AT2G37750, AT3G17120, AT5G66260, PFT1, AVA-P4, LCR11, TPPJ, NLA, NRAMP6, AT5G23480, AT5G35555, AT4G15563, AT3G48650, AT5G21535, MIR169i, AT3G48195, AT5G14940,
AT5G63150, CVP2, ARO2, AT1G45545, AT3G01130, FLA18, AT5G02480, AT1G19060, UVI4-LIKE, CYP714A2, AT5G44600, AT5G67050, AT4G21437, AT4G04990, AHP4, TUF, AT1G62650, EIF4E, AT5G44000, AT5G39090, HA2, AT3G18170, AT2G01920, ANAC026, AT2G28130,
ARR11, UVH3, AT3G01490, AT4G30975, AT1G60340, AT1G44020, AT4G05150, COPT2, PTB2, AT3G43826, CBSX6, AT3G24480, RD21A, AT1G50770, GATA17, AT5G65305, AT1G30720, EXL2, AT5G58620, AT4G12050, AT2G17150, AT1G04140, AT5G06120, ERF12, AT5G48835,
AT2G30320, ABCG15, NIK2, AT1G26890, AT5G28935, AT1G54035, AT1G66630, AT1G23724, AT2G26690, AT3G27510, AT2G42990, GLP9, AT1G29080, HP6, AT4G12410, JR1, CLE19, AT1G10538, AT4G18870, CRK, ATPMEPCRC, LAC8, AT5G42770, MIR823, GSO1,
AT1G09310, AT5G01230, AT5G14790, PIN1, PP2-A11, PIN1AT, AT1G23205, AT5G62950, ATM2, AT1G20500, AT2G33360, AT3G55080, OVA6, DEG3, FC1, ZFP4, AT4G34380, AT5G20820, AT4G06750, J2, WRKY42, AT4G12617, CSLA02, AT2G04675, AT2G12100,
AT5G13310, AT1G71710, MPK10, AT5G52030, AT3G15300, RAB7B, AT5G35605, TGA7, AT1G52905, ATL43, CPL3, BRG3, ML4, AT1G43997, NRS/ER, PHT4;2, SWEET9, AT2G39410, AT1G61920, AT1G28070, AT4G29980, OBP1, AT5G18630, LCD, AT1G30600,
STOP1, AT5G19950, AT4G15620, AT3G50665, AT2G36724, AT5G47860, CKX5, AT2G36695, PUB17, SAR2, AT1G73120, PGSIP3, AT1G16210, AT3G24600, AT5G63740, AT2G20080, CLE2, NET2C, AT5G30495, AT2G10237, MSL5, AT2G23330, TAC1, AT1G72510, AT4G18570,
EXPA18, AT1G01300, IMPA-5, CYCD2;1, RLP9, AT1G76600, AT3G60110, CBL8, EXPA7, AT2G16010, CDKD1;3, CNX2, HPL1, AT1G33700, RBOHD, BSK1, AT4G00920, AT1G62790, AT5G27395, AT1G47640, ZIF1, UBP14, DFL1, AT2G43340, AT4G33770,
AT5G40460, AT4G19380, AT4G02425, CBL9, AT5G62280, AT2G12000, AT2G31218, GUS3, AT3G61300, MAC5B, LDL2, U2B'', AT4G21902, AT4G07510, AT1G56345, AL2, FER, AT5G62080, AT5G57010, AT2G39710, AT4G36430, ASML2, AT1G42590, NIC3, MIR865,
AT4G28840, NAC2, IPT1, AT5G33432, AT4G17713, PIP2;4, AT5G47330, AT4G12115, RLP13, GolS6, AGL97, AT5G04810, AT4G21065, AT4G03165, AT5G13917, ENODL12, AT5G32440, RD28, AT1G06640, AT2G35605, GA3OX4, POL, AT2G35470, AT1G56233, YSL5

Transcription factor: CRC (AT1G69180)
